PMC10977574__F8
Homo sapiens, Harmonizome dataset PFOCR Pathway Figure Associations 2024

Compound-key target-core pathway (Pathway Figure Optical Character Recognition, )

Study: PMC10977574
Link: https://pfocr.wikipathways.org/figures/PMC10977574__F8.html
Set type: pathway
Association: protein-pathway associations extracted from figures in published literature
Measurement: association by literature curation

Genes (45):
ACHE, AKT3, ALK, ATM, BRAF, BTK, CCKAR, CDK5, CHRM2, CTSC, CTSD, CTSH, CXCR4, DPP4, EDNRA, FGFR3, FGR, FLT4, FURIN, GZMB, ITGAL, JAK2, JAK3, LCK, MAPT,
MMP2, MYLK, NGFR, NRK, OXTR, PDGFRA, PGR, PIGS, PLAU, PPARA, PPARD, PTK2, REN, RET, SNCA, TNF, TRPV1, TSPO, VEGFA, XIAP
